Set: glycine metabolic process
Species: Homo sapiens
Database: Harmonizome dataset GO Biological Process Annotations 2023
Description: The chemical reactions and pathways involving glycine, aminoethanoic acid. (Gene Ontology, GO_0006544)
Link: http://amigo.geneontology.org/amigo/term/GO_0006544
Set type: biological process
Association: gene-biological process associations from curated gene annotations
Measurement: association by literature curation

Genes (8):
AMT, BAAT, GCSH, GLDC, GLYAT, RIDA, SHMT1, SHMT2
